Organism: Xenopus tropicalis
Source: Gene Ontology annotations
Aspect: molecular function
Evidence codes: IBA biological aspect of ancestor

Genes annotated directly: enables, IBA (8):
cbx4, nsmce2, pias1, pias2, pias3, pias4, zmiz1, zmiz2

GO term: SUMO ligase activity
Catalysis of the transfer of SUMO to a substrate protein via the reaction X-SUMO + S = X + S-SUMO, where X is either an E2 or E3 enzyme, the X-SUMO linkage is a thioester bond, and the S-SUMO linkage is an isopeptide bond between the C-terminal amino acid of SUMO and the epsilon-amino group of lysine residues in the substrate.
Identifier: GO:0061665
Parent terms: is a SUMO transferase activity; is a ubiquitin-like protein ligase activity
